microRNA set: positive regulation of cell adhesion (GO:0045785)
Species: Homo sapiens
Database: miEAA, GO Annotations indirect mature

microRNAs (798):
hsa-miR-4430 hsa-miR-3190-5p hsa-miR-6720-5p hsa-miR-367-3p hsa-miR-4711-5p hsa-miR-377-5p hsa-miR-378f hsa-miR-3936 hsa-miR-3915 hsa-miR-196a-5p hsa-miR-203a-3p hsa-miR-490-5p hsa-miR-7112-3p hsa-miR-5582-5p hsa-miR-452-5p hsa-miR-495-5p hsa-miR-4266 hsa-miR-6824-5p hsa-miR-608 hsa-miR-3681-3p hsa-miR-597-5p hsa-miR-4466 hsa-miR-145-3p hsa-miR-6751-5p hsa-miR-186-3p
hsa-miR-6884-3p hsa-miR-5006-3p hsa-miR-1285-3p hsa-miR-653-5p hsa-miR-892c-3p hsa-miR-16-1-3p hsa-miR-676-5p hsa-miR-3126-5p hsa-miR-7152-3p hsa-miR-5187-3p hsa-miR-6134 hsa-miR-4257 hsa-miR-4745-5p hsa-miR-7853-5p hsa-miR-142-3p hsa-miR-302b-3p hsa-miR-499b-5p hsa-miR-4677-5p hsa-miR-1305 hsa-miR-27a-5p hsa-miR-371a-5p hsa-miR-376a-5p hsa-miR-30e-3p hsa-miR-519b-3p hsa-miR-200c-3p
hsa-miR-6760-5p hsa-miR-30c-2-3p hsa-miR-181d-5p hsa-miR-650 hsa-miR-1250-3p hsa-miR-6753-5p hsa-miR-26b-5p hsa-miR-760 hsa-miR-539-5p hsa-miR-4265 hsa-miR-328-3p hsa-miR-4537 hsa-miR-214-3p hsa-miR-6731-5p hsa-let-7i-5p hsa-miR-4680-3p hsa-miR-513b-5p hsa-miR-548n hsa-miR-642b-5p hsa-miR-6828-3p hsa-miR-3689b-3p hsa-miR-455-3p hsa-miR-146a-3p hsa-miR-1277-5p hsa-let-7b-5p
hsa-miR-3622b-5p hsa-miR-3654 hsa-miR-186-5p hsa-miR-4649-3p hsa-miR-335-5p hsa-miR-6788-5p hsa-miR-500a-3p hsa-miR-6072 hsa-miR-568 hsa-miR-454-3p hsa-miR-6821-5p hsa-miR-507 hsa-miR-6736-5p hsa-miR-520e-3p hsa-miR-6771-5p hsa-miR-127-3p hsa-miR-7703 hsa-miR-1321 hsa-miR-183-3p hsa-miR-532-5p hsa-miR-4497 hsa-miR-363-3p hsa-miR-887-3p hsa-miR-762 hsa-miR-6840-3p
hsa-miR-130b-3p hsa-miR-6090 hsa-miR-939-5p hsa-miR-4511 hsa-miR-892b hsa-miR-4756-5p hsa-miR-659-3p hsa-miR-585-3p hsa-miR-375-3p hsa-miR-9-5p hsa-miR-4498 hsa-miR-2467-3p hsa-miR-6765-3p hsa-miR-605-3p hsa-miR-192-5p hsa-miR-3140-3p hsa-miR-1296-5p hsa-miR-892a hsa-miR-4653-5p hsa-miR-5582-3p hsa-miR-520h hsa-miR-548av-5p hsa-miR-93-5p hsa-miR-4470 hsa-miR-1262
hsa-miR-544a hsa-miR-363-5p hsa-miR-520d-3p hsa-miR-6884-5p hsa-miR-6747-3p hsa-miR-4790-5p hsa-miR-520g-3p hsa-miR-1301-5p hsa-miR-4748 hsa-miR-2114-5p hsa-miR-1252-5p hsa-miR-630 hsa-miR-6132 hsa-miR-6895-5p hsa-miR-4739 hsa-miR-3160-3p hsa-miR-4747-3p hsa-miR-205-5p hsa-miR-6715b-5p hsa-miR-185-5p hsa-miR-1229-3p hsa-miR-297 hsa-miR-6779-5p hsa-miR-3149 hsa-miR-6501-3p
hsa-miR-548an hsa-miR-6746-5p hsa-let-7e-5p hsa-miR-559 hsa-miR-6825-5p hsa-miR-665 hsa-miR-9-3p hsa-miR-301a-5p hsa-miR-7-1-3p hsa-miR-3180-5p hsa-miR-4796-3p hsa-miR-34a-5p hsa-miR-4733-3p hsa-miR-6795-5p hsa-miR-920 hsa-miR-3937 hsa-miR-891a-3p hsa-miR-422a hsa-miR-598-5p hsa-miR-3174 hsa-miR-451b hsa-miR-6511a-3p hsa-miR-5684 hsa-miR-548h-3p hsa-miR-125a-5p
hsa-miR-4263 hsa-miR-5584-3p hsa-miR-6780b-5p hsa-miR-6785-5p hsa-miR-125b-2-3p hsa-miR-34b-3p hsa-miR-378a-3p hsa-let-7c-5p hsa-miR-4710 hsa-miR-101-5p hsa-miR-3662 hsa-miR-6504-3p hsa-miR-4292 hsa-miR-6814-5p hsa-miR-5589-5p hsa-miR-4468 hsa-miR-320a-3p hsa-miR-8089 hsa-miR-3924 hsa-miR-424-5p hsa-miR-2110 hsa-miR-495-3p hsa-miR-5588-3p hsa-miR-4458 hsa-miR-5692c
hsa-miR-31-3p hsa-miR-4715-3p hsa-miR-4326 hsa-miR-4484 hsa-miR-6511a-5p hsa-miR-888-3p hsa-miR-485-5p hsa-miR-4763-3p hsa-miR-221-3p hsa-miR-4729 hsa-miR-3129-3p hsa-miR-2861 hsa-miR-19b-3p hsa-miR-4270 hsa-miR-24-3p hsa-miR-6780a-5p hsa-miR-223-3p hsa-miR-590-3p hsa-miR-92b-3p hsa-miR-6872-3p hsa-miR-6769a-5p hsa-miR-4638-3p hsa-miR-4667-5p hsa-miR-6502-3p hsa-miR-6516-5p
hsa-miR-514a-5p hsa-miR-508-5p hsa-miR-6796-3p hsa-miR-3178 hsa-miR-329-5p hsa-miR-4520-3p hsa-miR-6832-3p hsa-miR-5590-3p hsa-miR-6748-5p hsa-miR-128-2-5p hsa-miR-940 hsa-miR-30b-3p hsa-miR-1910-3p hsa-miR-6770-5p hsa-miR-10a-5p hsa-miR-4441 hsa-miR-6721-5p hsa-miR-4726-5p hsa-miR-3116 hsa-miR-331-3p hsa-miR-543 hsa-miR-512-3p hsa-miR-1976 hsa-miR-1236-5p hsa-miR-1468-3p
hsa-miR-3652 hsa-miR-6822-3p hsa-miR-6827-5p hsa-miR-5787 hsa-miR-126-3p hsa-miR-145-5p hsa-miR-623 hsa-miR-18a-5p hsa-miR-483-5p hsa-miR-128-3p hsa-miR-105-5p hsa-miR-22-3p hsa-miR-524-5p hsa-miR-142-5p hsa-miR-486-3p hsa-miR-4735-5p hsa-miR-4516 hsa-miR-197-3p hsa-miR-30e-5p hsa-miR-27a-3p hsa-miR-373-3p hsa-miR-572 hsa-miR-1268b hsa-miR-30d-3p hsa-miR-4668-3p
hsa-miR-3679-5p hsa-miR-541-3p hsa-miR-4728-5p hsa-miR-378e hsa-miR-6759-3p hsa-miR-423-3p hsa-miR-548p hsa-miR-16-5p hsa-miR-155-5p hsa-miR-548ah-3p hsa-miR-372-3p hsa-miR-206 hsa-miR-378i hsa-miR-411-5p hsa-let-7g-5p hsa-miR-4478 hsa-miR-6807-5p hsa-miR-548ax hsa-miR-4701-3p hsa-miR-1343-5p hsa-miR-143-3p hsa-miR-4506 hsa-miR-6726-5p hsa-miR-6781-5p hsa-miR-3136-3p
hsa-miR-190a-3p hsa-miR-592 hsa-miR-6856-5p hsa-miR-487b-5p hsa-miR-5703 hsa-miR-92a-2-5p hsa-miR-6803-5p hsa-miR-708-5p hsa-miR-1306-5p hsa-miR-4457 hsa-miR-6805-5p hsa-miR-4645-5p hsa-miR-4492 hsa-miR-6512-3p hsa-miR-2278 hsa-miR-31-5p hsa-miR-149-3p hsa-miR-5093 hsa-miR-3646 hsa-miR-6763-5p hsa-miR-6744-5p hsa-miR-22-5p hsa-miR-3182 hsa-miR-429 hsa-miR-1-5p
hsa-miR-6862-5p hsa-miR-92a-3p hsa-miR-942-3p hsa-miR-95-5p hsa-miR-545-3p hsa-miR-520a-3p hsa-miR-4486 hsa-miR-17-5p hsa-miR-190a-5p hsa-miR-6754-5p hsa-miR-134-5p hsa-miR-449b-5p hsa-miR-298 hsa-miR-4524b-5p hsa-miR-548bb-3p hsa-miR-187-3p hsa-miR-3929 hsa-let-7a-5p hsa-miR-668-3p hsa-miR-6739-3p hsa-miR-3130-3p hsa-miR-29b-1-5p hsa-miR-138-2-3p hsa-miR-330-3p hsa-miR-4725-3p
hsa-miR-4483 hsa-miR-6864-5p hsa-miR-4255 hsa-miR-455-5p hsa-miR-376b-3p hsa-miR-616-5p hsa-miR-6887-5p hsa-miR-193a-5p hsa-miR-1180-3p hsa-miR-5694 hsa-miR-3689c hsa-miR-93-3p hsa-miR-4436b-5p hsa-miR-28-5p hsa-miR-7156-5p hsa-miR-4500 hsa-miR-4434 hsa-miR-6842-3p hsa-miR-6836-5p hsa-miR-199a-5p hsa-miR-3139 hsa-miR-6783-5p hsa-miR-6883-5p hsa-miR-409-3p hsa-miR-5001-5p
hsa-miR-6508-3p hsa-miR-6502-5p hsa-miR-520c-3p hsa-miR-4454 hsa-miR-5007-5p hsa-miR-4755-5p hsa-miR-4275 hsa-miR-887-5p hsa-miR-3144-3p hsa-miR-511-3p hsa-miR-513a-5p hsa-miR-8485 hsa-miR-3187-3p hsa-miR-100-5p hsa-miR-374b-3p hsa-miR-211-5p hsa-miR-6868-3p hsa-miR-7109-5p hsa-miR-5089-5p hsa-miR-4472 hsa-miR-150-5p hsa-miR-6808-5p hsa-miR-1268a hsa-miR-4308 hsa-miR-7844-5p
hsa-miR-15b-5p hsa-miR-1296-3p hsa-miR-5692b hsa-miR-548aq-3p hsa-miR-29a-3p hsa-miR-6875-5p hsa-miR-504-5p hsa-miR-3941 hsa-miR-124-3p hsa-miR-320b hsa-miR-6871-3p hsa-miR-361-5p hsa-miR-216a-5p hsa-miR-132-3p hsa-miR-1255a hsa-miR-3133 hsa-miR-615-3p hsa-miR-4429 hsa-miR-6768-5p hsa-miR-548k hsa-miR-143-5p hsa-miR-3127-5p hsa-miR-371b-5p hsa-miR-4705 hsa-miR-18b-5p
hsa-miR-6853-5p hsa-miR-432-5p hsa-miR-299-3p hsa-miR-133a-3p hsa-miR-3921 hsa-miR-15a-5p hsa-miR-210-3p hsa-miR-6732-5p hsa-miR-4663 hsa-miR-503-5p hsa-miR-548j-3p hsa-miR-4787-5p hsa-miR-5193 hsa-miR-329-3p hsa-miR-4755-3p hsa-miR-4765 hsa-miR-1-3p hsa-miR-3942-3p hsa-miR-4269 hsa-miR-7-2-3p hsa-miR-98-5p hsa-miR-6778-3p hsa-miR-383-5p hsa-miR-3609 hsa-miR-25-3p
hsa-miR-6511b-3p hsa-miR-518c-5p hsa-miR-27b-3p hsa-miR-3919 hsa-miR-7-5p hsa-miR-3942-5p hsa-miR-4722-5p hsa-miR-4452 hsa-miR-8064 hsa-let-7g-3p hsa-miR-4676-3p hsa-miR-5007-3p hsa-miR-4790-3p hsa-miR-106a-5p hsa-miR-129-5p hsa-miR-718 hsa-miR-181b-5p hsa-miR-5591-5p hsa-miR-607 hsa-let-7f-5p hsa-miR-135b-3p hsa-miR-3714 hsa-miR-4438 hsa-miR-670-5p hsa-miR-10b-5p
hsa-miR-7161-5p hsa-miR-6878-5p hsa-miR-369-3p hsa-miR-448 hsa-miR-7113-5p hsa-miR-6766-5p hsa-miR-4529-5p hsa-miR-30b-5p hsa-miR-2116-5p hsa-miR-153-3p hsa-miR-1207-5p hsa-miR-3614-3p hsa-miR-26a-5p hsa-miR-6813-3p hsa-miR-4277 hsa-miR-21-5p hsa-miR-4283 hsa-miR-5000-5p hsa-miR-20b-5p hsa-miR-4673 hsa-miR-4296 hsa-miR-320d hsa-miR-30a-5p hsa-miR-6499-3p hsa-miR-1279
hsa-miR-6756-5p hsa-miR-488-3p hsa-miR-1255b-5p hsa-miR-302e hsa-miR-3065-3p hsa-miR-4253 hsa-miR-19a-3p hsa-miR-7151-3p hsa-miR-4651 hsa-miR-4751 hsa-miR-137-3p hsa-miR-7515 hsa-miR-6791-5p hsa-miR-5682 hsa-miR-605-5p hsa-miR-1185-5p hsa-miR-302c-3p hsa-miR-202-3p hsa-miR-34c-5p hsa-miR-147a hsa-miR-204-5p hsa-miR-6768-3p hsa-miR-296-5p hsa-miR-103a-3p hsa-miR-6811-3p
hsa-miR-126-5p hsa-miR-30d-5p hsa-miR-8054 hsa-miR-3201 hsa-miR-4761-3p hsa-miR-675-5p hsa-miR-4252 hsa-miR-3658 hsa-miR-505-3p hsa-miR-301a-3p hsa-miR-936 hsa-miR-4672 hsa-miR-302a-3p hsa-miR-215-5p hsa-miR-548az-5p hsa-miR-548u hsa-miR-3667-3p hsa-miR-323b-5p hsa-miR-302f hsa-miR-4640-5p hsa-miR-548ao-5p hsa-miR-5196-3p hsa-miR-567 hsa-miR-1911-3p hsa-miR-23a-3p
hsa-miR-3166 hsa-miR-6825-3p hsa-miR-627-3p hsa-miR-4722-3p hsa-miR-548am-3p hsa-miR-188-5p hsa-miR-3175 hsa-miR-218-5p hsa-miR-6894-3p hsa-miR-449a hsa-miR-205-3p hsa-miR-4756-3p hsa-miR-548q hsa-miR-125a-3p hsa-miR-1323 hsa-miR-29b-3p hsa-miR-190b-5p hsa-miR-181a-5p hsa-miR-378h hsa-miR-670-3p hsa-miR-328-5p hsa-miR-17-3p hsa-miR-5011-3p hsa-miR-3672 hsa-miR-4668-5p
hsa-miR-376c-3p hsa-miR-4315 hsa-miR-211-3p hsa-miR-548ah-5p hsa-miR-4433b-3p hsa-miR-216a-3p hsa-miR-5186 hsa-miR-603 hsa-miR-6873-5p hsa-miR-4768-3p hsa-let-7d-5p hsa-miR-106b-5p hsa-miR-580-3p hsa-miR-6831-3p hsa-miR-1303 hsa-miR-3151-5p hsa-miR-619-5p hsa-miR-548aj-3p hsa-miR-18a-3p hsa-miR-645 hsa-miR-4456 hsa-miR-517-5p hsa-miR-342-3p hsa-miR-1293 hsa-miR-3927-3p
hsa-miR-6849-3p hsa-miR-548ae-3p hsa-miR-548z hsa-miR-498-5p hsa-miR-4775 hsa-miR-6838-5p hsa-miR-6071 hsa-miR-30a-3p hsa-miR-196b-5p hsa-miR-183-5p hsa-miR-744-3p hsa-miR-593-3p hsa-miR-6870-3p hsa-miR-3612 hsa-miR-6835-5p hsa-miR-548au-3p hsa-miR-660-3p hsa-miR-421 hsa-miR-3163 hsa-miR-301b-5p hsa-miR-557 hsa-miR-3150a-3p hsa-miR-32-5p hsa-miR-1273h-5p hsa-miR-376a-3p
hsa-miR-30c-5p hsa-miR-1324 hsa-miR-6885-5p hsa-miR-7155-3p hsa-miR-519c-3p hsa-miR-618 hsa-miR-1827 hsa-miR-101-3p hsa-miR-4254 hsa-miR-548c-3p hsa-miR-4271 hsa-miR-6510-5p hsa-miR-6758-5p hsa-miR-487a-5p hsa-miR-373-5p hsa-miR-214-5p hsa-miR-4763-5p hsa-miR-6769b-5p hsa-miR-320c hsa-miR-193a-3p hsa-miR-5583-5p hsa-miR-4481 hsa-miR-4789-5p hsa-miR-5693 hsa-miR-4489
hsa-miR-519a-3p hsa-miR-1228-3p hsa-miR-484 hsa-miR-3688-5p hsa-miR-646 hsa-miR-372-5p hsa-miR-219b-3p hsa-miR-27b-5p hsa-miR-7854-3p hsa-miR-5692a hsa-miR-107 hsa-miR-378a-5p hsa-miR-6759-5p hsa-miR-6734-3p hsa-miR-4524a-5p hsa-miR-6727-3p hsa-miR-377-3p hsa-miR-6831-5p hsa-miR-340-5p hsa-miR-4449 hsa-miR-4760-3p hsa-miR-185-3p hsa-miR-6782-5p hsa-miR-6793-5p hsa-miR-7977
hsa-miR-1245b-3p hsa-miR-654-5p hsa-miR-4731-5p hsa-miR-199a-3p hsa-miR-548e-5p hsa-miR-20a-5p hsa-miR-378c hsa-miR-6077 hsa-miR-661 hsa-miR-939-3p hsa-miR-4262 hsa-miR-4505 hsa-miR-4427 hsa-miR-548d-3p hsa-miR-302d-3p hsa-miR-4305 hsa-miR-6514-3p hsa-miR-146a-5p hsa-miR-5690 hsa-miR-552-3p hsa-miR-4650-3p hsa-miR-374a-5p hsa-miR-3973 hsa-miR-4284 hsa-miR-6752-5p
hsa-miR-1294 hsa-miR-326 hsa-miR-6506-5p hsa-miR-520b-3p hsa-miR-1252-3p hsa-miR-519d-3p hsa-miR-6847-5p hsa-miR-7845-5p hsa-miR-7110-5p hsa-miR-3689a-3p hsa-miR-922 hsa-miR-3179 hsa-miR-4273 hsa-miR-4325 hsa-miR-5197-5p hsa-miR-374b-5p hsa-miR-6789-5p hsa-miR-378b hsa-miR-103b hsa-miR-30c-1-3p hsa-miR-4447 hsa-miR-576-5p hsa-miR-6516-3p hsa-miR-5688 hsa-miR-193b-3p
hsa-miR-362-3p hsa-miR-6842-5p hsa-miR-6745 hsa-miR-378d hsa-miR-497-5p hsa-miR-8077 hsa-miR-3685 hsa-miR-6828-5p hsa-miR-155-3p hsa-miR-548ac hsa-miR-4446-5p hsa-miR-6086 hsa-miR-548t-5p hsa-miR-410-3p hsa-miR-5192 hsa-miR-3120-3p hsa-miR-4766-5p hsa-miR-130a-3p hsa-miR-6730-3p hsa-miR-423-5p hsa-miR-526b-3p hsa-miR-520d-5p hsa-miR-3145-5p hsa-miR-5011-5p hsa-miR-3605-5p
hsa-miR-4791 hsa-miR-6891-3p hsa-miR-128-1-5p hsa-miR-1227-3p hsa-miR-181c-5p hsa-miR-4464 hsa-miR-4300 hsa-miR-1972 hsa-miR-8085 hsa-miR-3189-3p hsa-miR-6847-3p hsa-miR-3650 hsa-miR-3690 hsa-miR-7106-3p hsa-miR-5100 hsa-miR-548x-3p hsa-miR-3158-3p hsa-miR-135b-5p hsa-miR-4719 hsa-miR-122b-5p hsa-miR-376a-2-5p hsa-miR-5089-3p hsa-miR-4278 hsa-miR-8070 hsa-miR-7160-5p
hsa-miR-4322 hsa-miR-4695-5p hsa-miR-3124-3p hsa-miR-195-5p hsa-miR-548o-3p hsa-miR-3928-3p hsa-miR-200b-3p hsa-miR-4735-3p hsa-miR-199b-5p hsa-miR-4423-5p hsa-miR-6499-5p hsa-miR-6501-5p hsa-miR-125b-5p hsa-miR-6761-3p hsa-miR-4703-5p hsa-miR-140-5p hsa-miR-4700-5p hsa-miR-6893-5p hsa-miR-4280 hsa-miR-4433a-3p hsa-miR-647 hsa-miR-29c-3p hsa-miR-141-5p
